# 8p23.1 microdeletion syndrome ORPHA:251071

Organism: Homo sapiens
Source: Enrichr library Orphanet Augmented 2021
Set type: genes associated with a disease
Resource: http://www.orphadata.org/

Genes (101):
ABCC6P1, ABCG8, AFP, AHSG, ALB, AMBP, AMHR2, APOA1, APOA4, APOA5, APOB, APOC3, APOH, ARSL, BAMBI, C2orf72, C8A, CDH2, CPN1, DUSP9, EFNA2, ELOVL2, ENPP1, F10, F13B,
F2, F7, FBXL21P, FBXO17, FGA, FGB, FGFR4, FGG, FGL1, FOXA2, FOXA3, FTCD, GATA4, GATA5, GATA6, GC, GPC6, GRB14, HABP2, HAND1, HAND2, IGF2, IGFBP1, KARS1P2, KRT8,
LIN28B, MAT1A, MBL2, MMP15, MTTP, MYL7, NPC1L1, NPPB, NR0B2, NR1H4, NRTN, OGDHL, OIT3, ONECUT1, ONECUT2, PAH, PALM3, PAQR9, PDX1, PKDCC, PKP2, PLA2G12B, PRODH2, PROX1, PRTG,
RBPMS2, SERPINA4, SERPINA5, SERPINA6, SERPINA7, SLC17A2, SLC25A13, SLC2A2, SLC38A3, SLC39A14, SLC7A2, SMAD6, SMLR1, SMO, SYTL5, TBX20, TBX3, THPO, TLX1, TM4SF4, TM4SF5, TM6SF2, TRABD2B, TTR, UGT2B4,
VTN
